microRNA set: NONHSAG018393
Species: Homo sapiens
Database: miEAA, NPInter precursor

microRNAs (1):
hsa-mir-320a
